mating behavior
Candida tropicalis MYA-3404, Gene Ontology annotations

The behavioral interactions between organisms for the purpose of mating, or sexual reproduction resulting in the formation of zygotes.

Identifier: GO:0007617
Synonyms: mating behaviour
Parent terms: is a reproductive behavior
Aspect: biological process
Evidence codes: IEA electronic annotation

Genes annotated directly (2):
- TEC1 (transcription factor TEC1): acts upstream of or within, IEA
- CPH1 (homeodomain family transcription factor): acts upstream of or within, IEA
